Organism: Homo sapiens
Source: Enrichr library Jensen DISEASES
Set type: genes associated with a disease
Resource: http://diseases.jensenlab.org/

Genes (14):
CELA3B, TNF, ALOX5, PTGS1, ICAM1, KLKB1, ADA, EPRS1, KNG1, PCLAF, MEFV, PTGS2, MPO, CCL11

Gene list: Pleurisy
